Organism: Homo sapiens
Source: Enrichr library CellMarker Augmented 2021
Set type: marker genes of a cell type
Resource: http://biocc.hrbmu.edu.cn/CellMarker/

Genes (99):
CR1, CXCR2, LRRC25, PTPRC, NCF1, CLEC4D, IKZF1, IGKC, MS4A6A, CSF3R, PIK3R5, JAML, IGKV3-20, HLA-DRA, IGKV4-1, RNASE6, ITGAX, CYBB, NCF1B, HCK, HLA-DOA, GLT1D1, CXCR1, CD74, CD300LF,
GIMAP4, LY86, LILRA1, PLEK, GAPT, LST1, LCP2, LILRA5, CD53, CEACAM3, FPR2, ADGRG3, IGLC3, IGHG2, CTSS, NFAM1, FGL2, HLA-DPB1, LILRB2, AIF1, IGHD, PARVG, CSF2RB, GIMAP5, FGR,
CD86, LTF, SPI1, HVCN1, C5AR1, FCER1G, HBB, NCF1C, CXCR2P1, AOAH, SASH3, SIGLEC7, SIGLEC10, IRAK3, SIGLEC5, CD38, MPEG1, CD300A, FGD2, VNN2, FCGR3B, MS4A14, CLEC12A, SLA, AQP9,
TLR8, IL18RAP, HK3, ALOX5, IGHM, FCN1, ALPL, P2RY13, TYROBP, IGLC2, CEACAM4, SIGLEC9, ADGRE3, TAGAP, FCGR3A, IGHA1, MNDA, TREM1, CD4, HLA-DPA1, ARHGAP9, FPR1, PROK2, MYO1F

Gene list: Primordial Germ cell:Embryonic Stem Cell
